Organism: Mus musculus
Source: Gene Ontology annotations
Aspect: biological process
Evidence codes: IBA biological aspect of ancestor; IEA electronic annotation; IMP mutant phenotype; ISO sequence orthology; ISS sequence or structural similarity

Genes annotated directly (3):
- Ncr1 (natural cytotoxicity triggering receptor 1): acts upstream of or within, IMP PMID:22615821
- Rigi (RNA sensor RIG-I): involved in, IEA; ISO
- Zcchc3 (zinc finger, CCHC domain containing 3): involved in, ISS; IBA; IEA; ISO

GO term: detection of virus
The series of events in which a stimulus from a virus is received and converted into a molecular signal.
Identifier: GO:0009597
Parent terms: is a response to virus
